Organism: Mus musculus
Source: Mouse Genome Informatics, Mammalian Phenotype annotations of single-gene genotypes

Genes whose perturbation gives this phenotype (41):
- Cxcr2 (C-X-C motif chemokine receptor 2): Cxcr2<tm1Mwm>/Cxcr2<tm1Mwm> PMID:8036519; Cxcr2<tm1Mwm>/Cxcr2<tm1Mwm> PMID:11069247
- Smad3 (SMAD family member 3): Smad3<tm1Cxd>/Smad3<tm1Cxd> PMID:10064594
- Alox5 (arachidonate 5-lipoxygenase): Alox5<tm1Bhk>/Alox5<tm1Bhk> PMID:7809134
- Git2 (GIT ArfGAP 2): Git2<tm1Hsb>/Git2<tm1Hsb> PMID:16715100
- Cd47 (CD47 antigen (Rh-related antigen, integrin-associated signal transducer)): Cd47<tm1Fpl>/Cd47<tm1Fpl> PMID:8864123
- Prex1 (phosphatidylinositol-3,4,5-trisphosphate-dependent Rac exchange factor 1): Prex1<tm1Dwu>/Prex1<tm1Dwu> PMID:16243036; Prex1<tm1Hcew>/Prex1<tm1Hcew> PMID:16243035
- Nckap1l (NCK associated protein 1 like): Nckap1l<m1Iri>/Nckap1l<m1Iri> PMID:19015308
- Mpp1 (membrane protein, palmitoylated): Mpp1<tm1Ahc>/Mpp1<tm1Ahc> PMID:19897731
- Pik3cg (phosphatidylinositol-4,5-bisphosphate 3-kinase catalytic subunit gamma): Pik3cg<tm1Pngr>/Pik3cg<tm1Pngr> PMID:10669416; Pik3cg<tm1Wym>/Pik3cg<tm1Wym> PMID:10669418; Pik3cg<tm1Wym>/Pik3cg<tm1Wym> PMID:25605974; 5 more
- Mcoln2 (mucolipin 2): Mcoln2<tm1e.1(KOMP)Wtsi>/Mcoln2<tm1e.1(KOMP)Wtsi> PMID:26432893
- Myo1f (myosin IF): Myo1f<tm1.1Flv>/Myo1f<tm1.1Flv> PMID:17023661
- Pla2g10 (phospholipase A2, group X): Pla2g10<tm1Kiku>/Pla2g10<tm1Kiku> PMID:18506007
- Gsn (gelsolin): Gsn<tm1Djk>/Gsn<tm1Djk> PMID:7720072
- Selenok (selenoprotein K): Selenok<tm1.2Itl>/Selenok<tm1.2Itl> PMID:21220695
- Pde4d (phosphodiesterase 4D, cAMP specific): Pde4d<tm1Mct>/Pde4d<tm1Mct> PMID:15585880
- Rasgrp4 (RAS guanyl releasing protein 4): Rasgrp4<tm1a(KOMP)Lste>/Rasgrp4<tm1a(KOMP)Lste> PMID:22728827; Rasgrp4<tm1d(KOMP)Lste>/Rasgrp4<tm1d(KOMP)Lste> PMID:22728827
- Tpsb2 (tryptase beta 2): Tpsb2<tm1.1Mfg>/Tpsb2<tm1.1Mfg> PMID:19109198
- Il1r1 (interleukin 1 receptor, type I): Il1r1<tm1Roml>/Il1r1<tm1Roml> PMID:16407889
- Cd69 (CD69 antigen): Cd69<tm1Naka>/Cd69<tm1Naka> PMID:12882836
- Rac2 (Rac family small GTPase 2): Rac2<tm1Mddw>/Rac2<tm1Mddw> PMID:10072071
- Capg (capping actin protein, gelsolin like): Capg<tm1Djk>/Capg<tm1Djk> PMID:14573680
- Pde4b (phosphodiesterase 4B, cAMP specific): Pde4b<tm1Mct>/Pde4b<tm1Mct> PMID:15585880
- Il18 (interleukin 18): Il18<tm1Aki>/Il18<tm1Aki> PMID:17664259
- Npr1 (natriuretic peptide receptor 1): Npr1<tm1Gar>/Npr1<tm1Gar> PMID:11457873
- Fpr2 (formyl peptide receptor 2): Fpr2<tm1.2Jimw>/Fpr2<tm1.2Jimw> PMID:20200280
- Ltb4r1 (leukotriene B4 receptor 1): Ltb4r1<tm1Adl>/Ltb4r1<tm1Adl> PMID:10934232; Ltb4r1<tm1Bodd>/Ltb4r1<tm1Bodd> PMID:20656922
- Nlrp12 (NLR family, pyrin domain containing 12): Nlrp12<tm1Jpyt>/Nlrp12<tm1Jpyt> PMID:20861349
- Flot1 (flotillin 1): Flot1<tm1.1Arte>/Flot1<tm1.1Arte> PMID:21059848
- Dock2 (dedicator of cyto-kinesis 2): Dock2<tm1Tsas>/Dock2<tm1Tsas> PMID:16943182
- Slc37a4 (solute carrier family 37 (glucose-6-phosphate transporter), member 4): Slc37a4<tm1Jyc>/Slc37a4<tm1Jyc> PMID:12925567
- Stat6 (signal transducer and activator of transcription 6): Stat6<tm1Gru>/Stat6<tm1Gru> PMID:12960353
- Selplg (selectin, platelet (p-selectin) ligand): Selplg<tm1Fur>/Selplg<tm1Fur> PMID:10601352
- Ffar2 (free fatty acid receptor 2): Ffar2<tm1Dgen>/Ffar2<tm1Dgen> PMID:19865172; Ffar2<tm2Lex>/Ffar2<tm2Lex> PMID:19917676
- Serpinb1a (serine (or cysteine) peptidase inhibitor, clade B, member 1a): Serpinb1a<tm1.1Cben>/Serpinb1a<tm1.1Cben> PMID:17664292
- Mdk (midkine): Mdk<tm1Tmu>/Mdk<tm1Tmu> PMID:15482347
- Wdr1 (WD repeat domain 1): Wdr1<rede>/Wdr1<rede> PMID:17515402
- Tlr4 (toll-like receptor 4): Tlr4<tm1Aki>/Tlr4<tm1Aki> PMID:15826931
- Lsp1 (lymphocyte specific 1): Lsp1<tm1Jejb>/Lsp1<tm1Jejb> PMID:11261799
- Csf3r (colony stimulating factor 3 receptor): Csf3r<tm4(Epor)Link>/Csf3r<tm4(Epor)Link> PMID:10485650; Csf3r<tm1Link>/Csf3r<tm1Link> PMID:10485650; Csf3r<tm4(Epor)Link>/Csf3r<tm4(Epor)Link> PMID:12387736; 1 more
- Fpr1 (formyl peptide receptor 1): Fpr1<tm1Gao>/Fpr1<tm1Gao> PMID:9989980
- Pik3r5 (phosphoinositide-3-kinase regulatory subunit 5): Pik3r5<tm1Lste>/Pik3r5<tm1Lste> PMID:17041586; Pik3r5<tm1Lste>/Pik3r5<tm1Lste> PMID:25605974

Phenotype: impaired neutrophil chemotaxis
defect in the movement of neutrophils guided by a specific chemical concentration gradient
Identifier: MP:0008720
Synonyms: decreased neutrophil migration; impaired neutrophil migration; reduced neutrophil migration
Parent terms: is a abnormal neutrophil physiology; is a abnormal cell chemotaxis
